TCCPAN2 PANCREAS TenPx09
Homo sapiens, Enrichr library CCLE Proteomics 2020

Set type: proteins with high abundance in a cell line or tissue by mass spectrometry
Resource: https://portals.broadinstitute.org/ccle

Genes (352):
ZNFX1 ESPNL BTBD1 COL13A1 NCOR2 IGF2BP3 ARHGAP42 TOB2 EXOC6B MAP2K5 METAP2 GRTP1 RAB34 ARHGAP18 FAM117B CDC42 SIRT2 TRIM23 SLC2A4RG ITPK1 IPO5 SMAGP ALDH3B1 FCGRT NKD1
TANGO6 NUDT4 TSG101 INPP1 TRAPPC1 PDE2A CAPNS1 TNPO1 CNTNAP3B PLEKHG5 SGK2 NEFM TRIM21 RIMS1 TOPORS CASP10 SPART SULT1C2 MADD CHURC1-FNTB FRMPD3 MXRA8 STXBP4 TELO2 TPT1
TRIM47 RRM1 RGS3 FUT8 RHOC WBP2 PSMA8 OCC1 EHBP1L1 IFIT2 FBXO42 KIF27 NEMP2 MAP4K4 ACTN3 SLC22A3 SLC67A1 PKM CPPED1 CAPN15 FEM1A AIRIM PRKAG1 PRKAG2 RTN2
COMMD2 PLCXD3 ANXA4 FERMT3 EML4 IL33 NGEF PHYKPL IPO11 TEX30 FOLH1 PCYT2 CDC42BPB PLEKHB2 THADA VCPKMT RNF149 SPTB TSPAN5 PAK4 IST1 EHD1 ZC3H7A QNG1 MAP1S
CYP3A4 TCEA2 SNX17 MYO1A ANKS4B PLCB3 PAPSS2 ANO2 AP1M1 CYP3A5 PRKAB1 PMP2 MOB3C JRK MT1L CA13 PSMB8 NRBP1 SLC35B3 DYNC1I2 FABP4 FTH1 AKR1C2 MAPK11 RASA3
FGGY PTPRH ZIC2 HPS5 CPVL FES SLC14A1 B3GALT5 KBTBD4 NAPRT UBL5 TBC1D13 SFR1 STK17B AKAP13 MYO7A NLGN4X CDA CASP8AP2 KLC4 FAH MYO3A KCNV2 CCDC91 BCL2L15
PCNX3 TUBG1 ATG13 TSPAN4 GSKIP FMO5 DDC SRGAP1 RASA4 EIF3K RHOF GALNT8 PGPEP1 TMC7 SLC37A2 SAR1B QPRT PRKG1 RBM4B ANPEP SLC25A36 PKD1 PLA2G7 DPYD HGD
CMTR2 ENOSF1 TNS2 VASP DNHD1 GCHFR TMEM127 SMPD1 RIGI SLC38A5 RNF128 PITPNM1 SKIC3 TNK2 PSMB9 FBN1 ATE1 PML USH1C CLRN3 SLC30A1 MAP3K2 TBC1D14 WNK4 PGLS
RGS19 NQO1 USP40 ARHGAP35 ULK3 CD248 SDCBP CASP8 TBCD PDILT SLC25A35 NCOA4 PDLIM5 TM7SF3 TGFBR2 GLI1 PARP4 PRKG2 ARF6 VGLL3 CTDSP1 DPP8 SYNPO2L SLC4A10 PTK6
OASL SLC37A1 ACO1 FBXL3 PKLR TNIK FAR2 UNC13D TBXAS1 TGM2 DOCK1 UNC45B TSC22D2 UGT1A10 PCDH7 PLSCR4 SNF8 FZD8 BLTP1 LTN1 FBXO9 FCHO1 PLCE1 KIF7 COTL1
NLRP10 LPIN2 EEF1A1 CDHR5 LASP1 SMTNL1 CBR1 TSPAN3 CDC37 ADH1C HOXA13 ARHGEF28 SRGAP3 DNAJC15 FTL TEP1 CALML4 BTBD10 PLA2G4F CCNDBP1 SLC35H1 APPL2 ASL TBCCD1 RTF2
SP8 TGM5 MYO7B MEAK7 TESC ARPC5 PCID2 RNF17 AP3S1 CGA MPG SPATA2 A1CF FBXL17 ACTN2 SPAG9 MYO15B SLC46A3 BBS2 NAALAD2 GPC3 STYXL2 GNE WDCP PECR
MYRF NDFIP1 STOML1 STAMBP SMAD3 ILK FGFR4 MVP CLTCL1 LXN TSC22D1 FAM89B CDHR2 SLC15A1 EEF2KMT SBDS GUCY2C CNOT8 PIP4K2B BRI3 PEPD CLIP2 CLIC1 DIS3L2 AGMO
BNIP2 CCDC88A PRKAA1 RIPOR1 ROCK2 RNLS COPZ2 EHBP1 CARD11 TRIM26 IGHG3 TBCE ERCC5 SLC39A4 PBLD OSBPL5 RIPK1 BZW1 ADAM8 AKAP11 CASKIN2 ANXA10 PXDC1 TJP2 IFI35
PPARG BRCC3
